Organism: Rattus norvegicus
Source: Alliance of Genome Resources disease annotations
Evidence codes: IEA electronic annotation

Associated genes (1):
- Slc5a6 (solute carrier family 5 member 6): implicated via orthology, IEA based on CG10444 (Dme), SLC5A6 (Hsa)

Further genes annotated to more specific terms (22):
Prdx1, Cfl1, Pnpo, Mthfd1, Calr, Gpx3, Pstpip1, Cd40lg, Slc46a1, Ftcd, Tcn2, Fut2, Cbs, Ttpa, Cblif, Mtr, Mmachc, Dhrs3, Thap11, Folr1, Pon1, Prdx1l1

Disease: vitamin metabolic disorder
An inherited metabolic disorder resulting from a deficiency in vitamin or vitamin cofactor transport or metabolism.
Identifier: DOID:0050718
Parent terms: is a inherited metabolic disorder
Child terms with annotated genes: cerebral folate receptor alpha deficiency (1); vitamin B12 deficiency (14); autoinflammatory syndrome with cytopenia, hyperzincemia, and hypercalprotectinemia (1); craniosynostosis-scoliosis syndrome (1); combined immunodeficiency and megaloblastic anemia with or without hyperhomocysteinemia (1); familial isolated deficiency of vitamin E (1); pyridoxamine 5'-phosphate oxidase deficiency (1); hereditary folate malabsorption (1); glutamate formiminotransferase deficiency (1)
